# ruffle assembly

Organism: Homo sapiens
Source: Harmonizome dataset GO Biological Process Annotations 2015
Set type: biological process

The aggregation, arrangement and bonding together of a set of components to form a ruffle, a projection at the leading edge of a crawling cell; the protrusions are supported by a microfilament meshwork. The formation of ruffles (also called membrane ruffling) is thought to be controlled by a group of enzymes known as Rho GTPases, specifically RhoA, Rac1 and cdc42. (Gene Ontology, GO_0097178)

Genes (9):
AIF1, ARHGEF26, BAG4, DBNL, INPP5K, INPPL1, MTSS2, PIP5K1A, RAC1

Link: http://amigo.geneontology.org/amigo/term/GO:0097178
